detection of chemical stimulus
Drosophila melanogaster, Gene Ontology annotations

The series of events in which a chemical stimulus is received by a cell and converted into a molecular signal.

Identifier: GO:0009593
Synonyms: chemoperception; detection of chemical substance
Parent terms: is a detection of stimulus; part of response to chemical
Child terms with annotated genes: detection of carbon dioxide (2); detection of calcium ion (1); detection of molecule of bacterial origin (2); detection of molecule of fungal origin (1); detection of pheromone (17); detection of chemical stimulus involved in sensory perception (191)
Aspect: biological process
Evidence codes: ISS sequence or structural similarity

Genes annotated directly (46):
- Ir52a (Ionotropic receptor 52a): involved in, ISS PMID:19135896
- Ir94h (Ionotropic receptor 94h): involved in, ISS PMID:19135896
- Ir62a (Ionotropic receptor 62a): involved in, ISS PMID:19135896
- Ir60b (Ionotropic receptor 60b): involved in, ISS PMID:19135896
- Ir60a (Ionotropic receptor 60a): involved in, ISS PMID:19135896
- Ir60d (Ionotropic receptor 60d): involved in, ISS PMID:19135896
- Ir52d (Ionotropic receptor 52d): involved in, ISS PMID:19135896
- Ir94b (Ionotropic receptor 94b): involved in, ISS PMID:19135896
- Ir7c (Ionotropic receptor 7c): involved in, ISS PMID:19135896
- Ir94a (Ionotropic receptor 94a): involved in, ISS PMID:19135896
- Ir60e (Ionotropic receptor 60e): involved in, ISS PMID:19135896
- Ir94e (Ionotropic receptor 94e): involved in, ISS PMID:19135896
- Ir56b (Ionotropic receptor 56b): involved in, ISS PMID:19135896
- Ir48c (Ionotropic receptor 48c): involved in, ISS PMID:19135896
- Ir76b (Ionotropic receptor 76b): involved in, ISS PMID:19135896
- Ir56a (Ionotropic receptor 56a): involved in, ISS PMID:19135896
- Ir67c (Ionotropic receptor 67c): involved in, ISS PMID:19135896
- Ir10a (Ionotropic receptor 10a): involved in, ISS PMID:19135896
- Ir41a (Ionotropic receptor 41a): involved in, ISS PMID:19135896
- Ir7f (Ionotropic receptor 7f): involved in, ISS PMID:19135896
- Ir11a (Ionotropic receptor 11a): involved in, ISS PMID:19135896
- Ir56d (Ionotropic receptor 56d): involved in, ISS PMID:19135896
- Ir52b (Ionotropic receptor 52b): involved in, ISS PMID:19135896
- Ir67a (Ionotropic receptor 67a): involved in, ISS PMID:19135896
- Ir85a (Ionotropic receptor 85a): involved in, ISS PMID:19135896
- Ir94c (Ionotropic receptor 94c): involved in, ISS PMID:19135896
- Ir94d (Ionotropic receptor 94d): involved in, ISS PMID:19135896
- Ir47a (Ionotropic receptor 47a): involved in, ISS PMID:19135896
- Ir52c (Ionotropic receptor 52c): involved in, ISS PMID:19135896
- Ir7b (Ionotropic receptor 7b): involved in, ISS PMID:19135896
- Ir54a (Ionotropic receptor 54a): involved in, ISS PMID:19135896
- Ir7e (Ionotropic receptor 7e): involved in, ISS PMID:19135896
- Ir56c (Ionotropic receptor 56c): involved in, ISS PMID:19135896
- Ir7a (Ionotropic receptor 7a): involved in, ISS PMID:19135896
- Ir94g (Ionotropic receptor 94g): involved in, ISS PMID:19135896
- Ir7d (Ionotropic receptor 7d): involved in, ISS PMID:19135896
- Ir100a (Ionotropic receptor 100a): involved in, ISS PMID:19135896
- Ir68a (Ionotropic receptor 68a): involved in, ISS PMID:19135896
- Ir51b (Ionotropic receptor 51b): involved in, ISS PMID:19135896
- Ir48b (Ionotropic receptor 48b): involved in, ISS PMID:19135896
- Ir87a (Ionotropic receptor 87a): involved in, ISS PMID:19135896
- Ir20a (Ionotropic receptor 20a): involved in, ISS PMID:19135896
- Ir67b (Ionotropic receptor 67b): involved in, ISS PMID:19135896
- Ir68b (Ionotropic receptor 68b): involved in, ISS PMID:19135896
- Ir94f (Ionotropic receptor 94f): involved in, ISS PMID:19135896
- Ir7g (Ionotropic receptor 7g): involved in, ISS PMID:19135896

Further genes annotated to more specific terms (165):
Gr36c, CheB53b, Or19b, ATP8B, Or10a, Or47a, Or30a, Gr58b, Gr89a, Gr64d, Gr58c, Or9a, Dscam1, Or59b, CheB42a, Or65b, Ir31a, Snmp1, Or67c, Gr22d, Gr93b, Gr47a, Or43b, CheB38b, CG42260,
Gr5a, Or22c, Or59a, Gr59d, Gr28a, Gr39a, Or85b, acj6, ppk29, CheB93b, Gr57a, ppk19, Or35a, Gr59a, Gr9a, Or74a, Cam, Ir84a, Or1a, Or85e, Or94b, TkR99D, TrpA1, Gr64c, Or46a,
Or33c, CheB93a, CheB38c, PGRP-SD, CheB98a, Or59c, Gr32a, Or33a, Or88a, Or67d, Or85a, Gr28b, Or63a, Or42b, Gr22c, GNBP3, Gr22a, Or98b, Gr61a, Or65a, Or92a, Gr77a, Tmc, Gr58a, Ir92a,
Gr2a, Gr64e, Or85f, Gr22e, Or23a, Gr64b, Gr66a, ppk26, norpA, Ir40a, Or82a, Or2a, Or33b, Gr64a, Gr64f, Ir75b, Or43a, Ir75c, Gr59e, Ir75d, ppk25, Or69a, CheB42c, Gr93c, Gr22f,
Gr47b, Gr33a, Or67b, alka, Or45b, CheB53a, ppk30, CheB74a, Gr59b, Ir76a, Or42a, Gr92a, Or13a, Gr36b, Ir8a, Rh50, Ir25a, Gr59f, Or49a, Or45a, Or47b, Or67a, Ir64a, Or49b, Gr21a,
Or83a, Or85d, Or7a, Gr8a, CheA29a, Stim, CheB42b, Gr93d, Gr85a, Or94a, Ir75a, Or22b, Ir93a, Gr68a, Or85c, Or83c, ppk23, Or98a, Gr36a, Gr43a, Gr39b, Or24a, Or19a, Ac78C, Gr93a,
Gr63a, Or56a, ppk, Gr10a, Or65c, Gr59c, Or71a, OtopLa, Or22a, Gr23a, Orco, Ir21a, Gr22b, CheB38a, Amt
